Organism: Mus musculus
Source: Mouse Genome Informatics, Mammalian Phenotype annotations of single-gene genotypes

Genes whose perturbation gives this phenotype (4):
- Dnah5 (dynein, axonemal, heavy chain 5): Dnah5<hlb612>/Dnah5<hlb612> PMID:18037990
- Ihh (Indian hedgehog): Ihh<tm1Amc>/Ihh<tm1Amc> PMID:10821773
- Nkx3-2 (NK3 homeobox 2): Nkx3-2<tm1Bobh>/Nkx3-2<tm1Bobh> PMID:15329346
- Shh (sonic hedgehog signaling molecule): Shh<tm1Amc>/Shh<tm1Amc> PMID:10821773

Further genes annotated to more specific terms (64):
- Actn4 (actinin alpha 4)
- Pbx1 (pre B cell leukemia homeobox 1)
- H13 (histocompatibility 13)
- Morc2a (microrchidia 2A)
- Xpnpep1 (X-prolyl aminopeptidase (aminopeptidase P) 1, soluble)
- Tcf7l2 (transcription factor 7 like 2, T cell specific, HMG box)
- gpg2
- gpg1
- Enkur (enkurin, TRPC channel interacting protein)
- Cfc1 (cryptic, EGF-CFC family member 1)
- Zic2 (zinc finger protein of the cerebellum 2)
- Dynll1 (dynein light chain LC8-type 1)
- Mmp21 (matrix metallopeptidase 21)
- Dnaaf4 (dynein axonemal assembly factor 4)
- Mks1 (MKS transition zone complex subunit 1)
- Invs (inversin)
- Mbd4 (methyl-CpG binding domain protein 4)
- B9d2 (B9 protein domain 2)
- Ccdc39 (coiled-coil domain containing 39)
- b2b2736Clo
- Dnaaf2 (dynein, axonemal assembly factor 2)
- Foxh1 (forkhead box H1)
- lrm2
- Adcy9 (adenylate cyclase 9)
- Nodal (nodal growth differentiation factor)
- gpg5
- Dnah11 (dynein, axonemal, heavy chain 11)
- Drc4 (dynein regulatory complex subunit 4)
- Npat (nuclear protein in the AT region)
- Rpgrip1l (Rpgrip1-like)
- Tmem67 (transmembrane protein 67)
- b2b2059Clo
- Zic3 (zinc finger protein of the cerebellum 3)
- Cfap45 (cilia and flagella associated protein 45)
- gpg3
- Pdx1 (pancreatic and duodenal homeobox 1)
- Fut8 (fucosyltransferase 8)
- Foxj1 (forkhead box J1)
- b2b227Clo
- Cited2 (Cbp/p300-interacting transactivator, with Glu/Asp-rich carboxy-terminal domain, 2)
- Lefty2 (left-right determination factor 2)
- Col4a2 (collagen, type IV, alpha 2)
- Odad2 (outer dynein arm docking complex subunit 2)
- Pierce1 (piercer of microtubule wall 1)
- Psph (phosphoserine phosphatase)
- Daw1 (dynein assembly factor with WDR repeat domains 1)
- Pkd2 (polycystin 2, transient receptor potential cation channel)
- Ift122 (intraflagellar transport 122)
- lrm1
- Tent5c (terminal nucleotidyltransferase 5C)
- Clmp (CXADR-like membrane protein)
- Chtop (chromatin target of PRMT1)
- Megf8 (multiple EGF-like-domains 8)
- Pkd1l1 (polycystic kidney disease 1 like 1)
- b2b2025Clo
- Nat8f5 (N-acetyltransferase 8 (GCN5-related) family member 5)
- gpg4
- Tbc1d32 (TBC1 domain family, member 32)
- Dnaaf11 (dynein axonemal assembly factor 11)
- b2b1291Clo
- Dema1 (DPM1 ER membrane anchor 1)
- b2b2821Clo
- Tctn2 (tectonic family member 2)
- Pitx2 (paired-like homeodomain transcription factor 2)

Phenotype: abnormal digestive organ placement
different location or arrangement of any of the alimentary tract organs
Identifier: MP:0003283
Parent terms: is a abnormal digestive system morphology
Child terms with annotated genes: abnormal stomach position or orientation (48); abnormal intestine placement (17)
